Disease: immunodeficiency 21
Species: Rattus norvegicus
Database: Alliance of Genome Resources disease annotations
Description: A primary immunodeficiency disease characterized by profoundly decreased or absent monocytes, B lymphocytes, natural killer (NK) lymphocytes, and circulating and tissue dendritic cells with normal or nearly normal T cell numbers that has material basis in heterozygous mutation in the GATA2 gene on chromosome 3q21.3.
Identifier: DOID:0111947
Synonyms: COMBINED IMMUNODEFICIENCY WITH SUSCEPTIBILITY TO MYCOBACTERIAL, VIRAL, AND FUNGAL INFECTIONS; DCML; dendritic cell, monocyte, B and NK lymphoid deficiency; DENDRITIC CELL, MONOCYTE, B LYMPHOCYTE, AND NATURAL KILLER LYMPHOCYTE DEFICIENCY; GATA2 deficiency; IMD21
Parent terms: is a autosomal dominant disease; is a primary immunodeficiency disease
Evidence codes: IEA electronic annotation

Associated genes (1):
- Gata2 (GATA binding protein 2): marker via orthology, IEA based on GATA2 (Hsa) | implicated via orthology, IEA based on GATA2 (Hsa)
